Organism: Mus musculus
Source: RegNetwork

Targets (5):
Nacc1, Smad3, Spi1, Myod1, Btk

Regulator: Arid3a (AT-rich interaction domain 3A)
